# smooth muscle hyperplasia

Organism: Rattus norvegicus
Source: Gene Ontology annotations
Aspect: biological process
Evidence codes: ISO sequence orthology

A process, occurring in smooth muscle, in which there is an increase in cell number by cell division, often leading to an increase in the size of an organ.

Genes annotated directly (1):
- Nos3 (nitric oxide synthase 3): involved in, ISO

Identifier: GO:0014806
Parent terms: is a smooth muscle adaptation; is a muscle hyperplasia
